Curated Gene Ontology annotations of one organism
Evidence codes: EXP inferred from experiment; IDA direct assay; IPI physical interaction

acyl-CoA hydrolase activity (molecular function, GO:0016289)
- flK (Fluoroacetyl-CoA thioesterase): enables, IDA PMID:16720268; enables, IDA PMID:20836570

adenosyl-fluoride synthase activity (molecular function, GO:0033846)
- flA (Fluorinase): enables, EXP PMID:14765200; enables, EXP PMID:17985882; enables, EXP PMID:12860396

identical protein binding (molecular function, GO:0042802)
- Q83XN4 (Hydrolase): enables, IPI with UniProtKB:Q83XN4 PMID:22308359

protein homodimerization activity (molecular function, GO:0042803)
- flK: enables, IDA PMID:20836570

Organism: Streptantibioticus cattleyicolor
